# HEPHL1

Organism: Homo sapiens
Source: miEAA, miRTarBase mature

microRNAs (37):
- hsa-miR-124-3p
- hsa-miR-181a-5p
- hsa-miR-181b-5p
- hsa-miR-181c-5p
- hsa-miR-181d-5p
- hsa-miR-203a-3p
- hsa-miR-2113
- hsa-miR-223-5p
- hsa-miR-3671
- hsa-miR-3680-5p
- hsa-miR-3714
- hsa-miR-3910
- hsa-miR-4262
- hsa-miR-4639-5p
- hsa-miR-4698
- hsa-miR-4777-5p
- hsa-miR-489-3p
- hsa-miR-5010-3p
- hsa-miR-506-3p
- hsa-miR-514a-3p
- hsa-miR-514b-3p
- hsa-miR-518d-5p
- hsa-miR-518e-5p
- hsa-miR-518f-5p
- hsa-miR-519a-5p
- hsa-miR-519b-5p
- hsa-miR-519c-5p
- hsa-miR-520c-5p
- hsa-miR-522-5p
- hsa-miR-523-5p
- hsa-miR-526a-5p
- hsa-miR-5591-3p
- hsa-miR-607
- hsa-miR-6508-5p
- hsa-miR-668-3p
- hsa-miR-8063
- hsa-miR-8067
